# DBP (D-box binding PAR bZIP transcription factor)

Organism: Homo sapiens
Source: ChEA3 tissue library, innate immunity
Content: genes co-expressed with the factor in samples of this tissue

Co-expressed genes (300):
YPEL3 REEP4 SLC27A1 ABHD8 CCDC106 CIROZ HDAC5 AGPAT2 DYRK1B TACC3 LRRC45 SIPA1 IGSF22 ZFYVE19 PARL PSTPIP1 MXD4 MPST KIAA2013 MAPK3 ZNF524 ACSF2 LYL1 CC2D1A DRC10
PRSS36 RPS19BP1 CORO1B EPN1 TNFSF12 GDPD3 HCFC1R1 UBAC1 PCP2 KLHDC3 PWWP2B ZNF467 RFNG FKBP8 SAC3D1 ANKRD13D DAGLB DOK1 RABL6 TBC1D22A TEF TPGS1 KLHDC8B GIMAP1 RNPEPL1
TADA3 BAD ARL2 MVB12A PKN1 NPEPL1 ABTB1 PGP WIPI2 IFFO1 REX1BD ASPSCR1 MTX1 STX10 STARD3 RPSAP22 POLD4 SAP25 CYB5R1 TRAPPC5 C16orf86 ZDHHC12 ATP5IF1 SORBS3 CCDC85B
NDUFS8 TECR ECI1 RIN1 RENBP NOXA1 DNAJC17 RAB32 PIGQ SMIM29 FNDC10 WAS ENKD1 ADCK5 HAGH BBLN IL17RC CCDC107 RPP25 BRICD5 F2 TST TPRG1L TK2 NMRAL1
WASH6P TMEM37 PMVK ARRDC2 STAC3 PYCARD MPG EVA1B BORCS6 TRAPPC12 TMEM129 HEXIM2 RBAK-RBAKDN TEX264 RCN3 ALKBH7 SPATA12 NFKBIL1 NDUFS3 SLC67A1 MXD3 FAXDC2 HINT2 INO80E RP3-336K20__B.2
FZD2 MAP4K2 ARHGAP4 COG4 IRF3 ORAI3 FLYWCH2 MRPL34 YPEL4 GRK2 UQCC3 WDR91 SLC39A3 DUSP23 LAMTOR2 TSPAN4 HSBP1L1 NICOL1 SIGIRR NHLRC4 SCAMP4 H2AJ SERGEF TRAPPC1 RNF181
ZFAND2B CNPY3 MZT2A GIPC1 TMEM86A TMEM219 DGCR6L H2AX LYPLA2 ECHS1 ICA1 NLRX1 ATG9A DNAJC4 GLI4 PICK1 RNF208 ATP5F1D HAGHL PLA2G15 STX8 PLPP7 CAPS CEMP1 DEF8
LSM4 TNFSF12-TNFSF13 TMEM91 BRI3 LAMTOR1 ALDH16A1 ARMC7 NDUFS7 CLEC3B VEGFB NEURL1B FXYD5 MSRB2 ELOB COMMD4 VPS28 VAMP8 PIH1D1 PIN1 AC007192.4 OPRL1 RPL17P1 SHARPIN FAAP20 FUZ
ARL6IP4 SLC5A10 IFT27 NME4 DEXI RNF166 PLOD1 TFPT OGFOD2 NTPCR SGSH STUB1 NDUFV1 CHST13 AP2S1 SCAND1 YIF1B MIR1199 RNF135 BTBD2 MZT2B ZNF205 FAM174C FRAT2 SLC2A8
B3GAT3 ZNF768 SNX21 RBM42 OCEL1 TMUB1 CMTM7 ZNF358 CDIPT SAT2 PPP1CA PTDSS2 GDE1 TYROBP MAD1L1 CHCHD10 CLEC11A BCL7C DEMA1 SCAP ZNF219 ACADS PTPA NME3 ANAPC2
ERGIC3 BBC3 CRACR2B ARF5 RITA1 PPFIBP2 NUDT22 SLC67A1-AS STARD10 G6PC3 SERPINB6 STXBP2 FHIP2B C8orf82 NAGPA NDUFB10 TGFBR3L ZNF385A TUBGCP2 COQ8A GHDC CIB1 SLC8B1 PNPLA2 TMEM238
FBXW4 FGD3 GABARAP A1BG EMC10 MRPL41 CLN3 NELFB PKMYT1 OXA1L TSKS TAFAZZIN BAX PDK2 POLR2E PINK1 NSMCE1 ZDHHC24 RPP25L COX6B1 GAS2L1 CCDC61 CUTA ADCK2 CHID1
